Organism: Homo sapiens
Source: Probes & Drugs

Targets (18):
- ADORA3 (adenosine A3 receptor): biochemical pActivity 4.92
- ADRA1A (adrenoceptor alpha 1A): cellular pActivity 5.85
- ADRA2B (adrenoceptor alpha 2B): biochemical pActivity 4.72
- ADRA2C (adrenoceptor alpha 2C): biochemical pActivity 5.92
- ADRB2 (adrenoceptor beta 2): biochemical pActivity 5.42
- CHRM1 (cholinergic receptor muscarinic 1): biochemical pActivity 4.85
- DRD1 (dopamine receptor D1): cellular pActivity 4.64
- DRD2 (dopamine receptor D2): modulator
- DRD3 (dopamine receptor D3): biochemical pActivity 6.8
- HRH1 (histamine receptor H1): biochemical pActivity 4.82
- HRH3 (histamine receptor H3): biochemical pActivity 4.96
- KCNH2 (potassium voltage-gated channel subfamily H member 2): biochemical pActivity 5.54
- OPRK1 (opioid receptor kappa 1): biochemical pActivity 5.37
- PDE4D (phosphodiesterase 4D): biochemical pActivity 4.54
- PTGS2 (prostaglandin-endoperoxide synthase 2): biochemical pActivity 5.96
- SLC6A2 (solute carrier family 6 member 2): biochemical pActivity 6.4
- SLC6A3 (solute carrier family 6 member 3): biochemical pActivity 6.3
- SLC6A4 (solute carrier family 6 member 4): biochemical pActivity 5.96

Compound: DOPEXAMINE
